peritoneum
Homo sapiens, Harmonizome dataset GeneRIF Biological Term Annotations

The smooth transparent serous membrane that lines the cavity of the abdomen of a mammal and is folded inward over the abdominal and pelvic viscera. (BRENDA Tissue and Enzyme Source Ontology, BTO_0001472)

Set type: biological term
Association: gene-biological term associations from literature-supported statements describing functions of genes
Measurement: association by literature curation

Genes (27):
- MMP1 (matrix metallopeptidase 1)
- TRPV1 (transient receptor potential cation channel subfamily V member 1)
- MIF (macrophage migration inhibitory factor)
- AQP1 (aquaporin 1 (Colton blood group))
- IL10 (interleukin 10)
- TGFBR3 (transforming growth factor beta receptor 3)
- CXCL8 (C-X-C motif chemokine ligand 8)
- BCL2 (BCL2 apoptosis regulator)
- COL18A1 (collagen type XVIII alpha 1 chain)
- NFKB1 (nuclear factor kappa B subunit 1)
- AKR1B1 (aldo-keto reductase family 1 member B)
- MUC16 (mucin 16, cell surface associated)
- E2F1 (E2F transcription factor 1)
- CHFR (checkpoint with forkhead and ring finger domains)
- TP53 (tumor protein p53)
- CDH1 (cadherin 1)
- CCN2 (cellular communication network factor 2)
- CSF1 (colony stimulating factor 1)
- PLAT (plasminogen activator, tissue type)
- IL1B (interleukin 1 beta)
- MET (MET proto-oncogene, receptor tyrosine kinase)
- CYP19A1 (cytochrome P450 family 19 subfamily A member 1)
- MMP2 (matrix metallopeptidase 2)
- BNIP3 (BCL2 interacting protein 3)
- INHBA (inhibin subunit beta A)
- TGFB2 (transforming growth factor beta 2)
- CALD1 (caldesmon 1)
